Organism: Homo sapiens
Source: GenCC gene-disease validity submissions

Genes (1):
- EIF2B4 (eukaryotic translation initiation factor 2B subunit delta): definitive (autosomal recessive, ClinGen) PMID:11835386 PMID:14566705; definitive (autosomal recessive, G2P) PMID:14572143 PMID:18539998

Disease: leukoencephalopathy with vanishing white matter 4
Identifier: MONDO:0957872
